Phenotype: wheezing
Species: Mus musculus
Database: Mouse Genome Informatics, Mammalian Phenotype annotations of single-gene genotypes
Description: a high-pitched whistling sound associated with labored breathing
Identifier: MP:0031086
Synonyms: wheeze
Parent terms: is a abnormal respiratory sounds

Genes whose perturbation gives this phenotype (2):
- Traf4 (TNF receptor associated factor 4): Traf4<tm1Mrio>/Traf4<tm1Mrio> PMID:11943846
- Efemp2 (epidermal growth factor-containing fibulin-like extracellular matrix protein 2): Efemp2<tm1.1Chu>/Efemp2<tm1.1Chu> PMID:26178373
